Organism: Schizosaccharomyces pombe
Source: PomBase single-locus phenotype annotations

Genes whose perturbation gives this phenotype (12):
- ccr4 (CCR4-Not complex subunit Ccr4): ccr4delta (deletion, reporter gene assay) PMID:26942678
- clr1 (SHREC complex intermodule linker subunit Clr1): clr1delta (deletion, reporter gene assay) PMID:17289569
- clr2 (SHREC complex subunit Clr2): clr2-E376G (amino_acid_mutation, Not assayed or wild type, cell growth assay) PMID:24475199; clr2delta (deletion, reporter gene assay) PMID:17289569; clr2delta (deletion, cell growth assay) PMID:24475199; 5 more
- clr3 (class 2 histone deacetylase Clr3): clr3delta (deletion, reporter gene assay) PMID:17289569; clr3delta (deletion, reporter gene assay) PMID:11884604
- dnt1 (nucleolar protein Dnt1): dnt1delta (deletion, reporter gene assay) PMID:17538026
- erh1 (protein erh1): erh1delta (deletion, reporter gene assay) PMID:26942678
- hsp90 (Hsp90 chaperone): hsp90-G84C (amino_acid_mutation, Not assayed or wild type, reporter gene assay) PMID:32499408
- hst2 (histone deacetylase, Sirtuin family, NAD-dependent Hst2): hst2delta (deletion, reporter gene assay) PMID:17446861
- mit1 (SHREC complex ATP-dependent chromatin remodeller Mit1): mit1delta (deletion, reporter gene assay) PMID:17289569
- nsk1 (Clp1-interacting, microtubule plus-end binding Nsk1): nsk1delta (deletion, cell growth assay) PMID:40406582
- sir2 (histone deacetylase, Sirtuin family, NAD-dependent Sir2): sir2delta (deletion, reporter gene assay) PMID:17446861
- spt6 (transcription elongation factor Spt6): spt6-1 (partial_amino_acid_deletion, Not assayed or wild type, cell growth assay) PMID:21844224

Phenotype: decreased chromatin silencing at rDNA
A cellular process phenotype observed in the vegetative growth phase of the life cycle in which chromatin silencing at ribosomal DNA repeat regions is decreased.
Identifier: FYPO:0003216
Synonyms: decreased chromatin silencing at rDNA during vegetative growth; decreased chromatin silencing at ribosomal DNA; reduced chromatin silencing at rDNA
Parent terms: is a abnormal chromatin silencing at rDNA; is a decreased chromatin silencing
